Relations of Homo sapiens JPT1 in curated interaction databases, through Pathway Commons

JPT1 interacts with APEX1 (BioGRID) [PMID 28986522]; ARHGAP44 (IntAct/BioGRID/HPRD) [PMID 16169070]; BAP1 (BioGRID) [PMID 35446349]; CASP6 (IntAct) [PMID 32814053]; CAV1 (IntAct/BioGRID) [PMID 31980649]; CCK (IntAct) [PMID 32814053]; CDH1 (BioGRID) [PMID 25468996]; CFL1 (BioGRID) [PMID 26344197]; CFTR (IntAct) [PMID 36012204]; COL20A1 (BioGRID) [PMID 33961781]; COTL1 (BioGRID) [PMID 26344197]; CPLX1 (BioGRID) [PMID 22939629]; DCAF15 (BioGRID) [PMID 31452512]; E2F1 (BIND) [PMID 12629508]; EGFR (BioGRID) [PMID 28065597]; GBF1 (BioGRID) [PMID 31519766]; HIP1 (IntAct) [PMID 32814053]; HSPA1A (BioGRID) [PMID 32687490]; HSPA1B (BioGRID) [PMID 32687490]; HSPA7 (BioGRID) [PMID 32687490]; HSPA8 (BioGRID) [PMID 32687490]; HSPB1 (BioGRID) [PMID 26344197]; KPNA2 (BioGRID) [PMID 22939629]; LAMP2 (IntAct) [PMID 32814053]; MAPT (IntAct) [PMID 35063084].
JPT1 interacts with MOB3C (BioGRID) [PMID 37536630]; NAA40 (BioGRID) [PMID 33916271]; OTX2 (IntAct/BioGRID) [PMID 32296183]; PLIN3 (BioGRID) [PMID 26344197]; PML (BioGRID) [PMID 34795231]; PMPCB (BioGRID) [PMID 22939629]; PRNP (IntAct/BioGRID) [PMID 29791485]; PSMC4 (BioGRID) [PMID 35271311]; RAB11FIP5 (BioGRID) [PMID 31536960]; RAN (IntAct) [PMID 32814053]; RB1 (BIND) [PMID 12629508]; SAR1B (BioGRID) [PMID 35271311]; SEPTIN9 (BioGRID) [PMID 22939629]; SFPQ (IntAct/BioGRID/HPRD) [PMID 16169070]; SH3GLB1 (IntAct) [PMID 32814053]; SNCA (BioGRID) [PMID 36634849]; SNCG (BioGRID) [PMID 26344197]; STAU1 (BioGRID) [PMID 36232890]; STMN1 (BioGRID) [PMID 26344197]; TAF1 (BIND) [PMID 12808131]; TIPARP (BioGRID) [PMID 35439318]; TRIM28 (BioGRID) [PMID 26344197, 35596723]; TUBA1A (IntAct/BioGRID) [PMID 29568061]; ULK1 (IntAct/BioGRID) [PMID 32707033]; UNK (BioGRID) [PMID 25737280].